Gene list: MBF transcription complex (GO:0030907)
Species: Saccharomyces cerevisiae
Database: YeastEnrichr library GO Cellular Component 2018
Set type: genes annotated to a Gene Ontology cellular component

Genes (11):
- ASP1 (asparaginase ASP1)
- ASP3-1 (asparaginase ASP3-1)
- ASP3-2 (asparaginase ASP3-2)
- ASP3-3 (asparaginase ASP3-3)
- ASP3-4 (asparaginase ASP3-4)
- MBP1 (transcription factor MBP1)
- NRM1 (Nrm1p)
- STB1 (Stb1p)
- SWI4 (SBF complex DNA-binding subunit SWI4)
- SWI6 (transcriptional regulator SWI6)
- XBP1 (Xbp1p)
